microRNA: gga-miR-1718
Species: Gallus gallus
Database: miRDB v6.0
Method: targets predicted by MirTarget, scored from 50 to 100; a score above 80 is most likely real

Predicted targets, score 80 to 90 (26):
ABHD12, ATXN1L, AUTS2, BAZ2B, BCR, CCR9, GUCY1B3, IRF4, KCTD18, MBNL1, NTRK2, PAX5, PDXK, PNAT10, PTPDC1, REEP3, SETBP1, SIM1, SLC30A9, SLIT2, TENM1, TLL1, TRAPPC4, VCAN, WDR77,
WDR86

Predicted targets, score 90 to 100 (12):
FBXW7, GBE, R3HDM1, ZEB1, YIPF5, KANK1, IGSF11, ADAMDEC1, UMAD1, ITPR3, SLC10A7, GRK5

Transcript models since retired from RefSeq, score 80 or more (20):
XM_003643032, XM_004936967, XM_004938518, XM_004944548, XM_004944816, XM_015275474, XM_015280065, XM_015280066, XM_015280585, XM_015289500, XM_015289907, XM_015289911, XM_015290136, XM_015290139, XM_015290140, XM_015290143, XM_015290144, XM_015290145, XM_015290147, XM_422137
